PE(22:6(4Z,7Z,10Z,13Z,16Z,19Z)/18:3(6Z,9Z,12Z))
Homo sapiens, Harmonizome dataset HMDB Metabolites of Enzymes

Link: http://www.hmdb.ca/metabolites/HMDB09688
Set type: metabolite
Association: protein-metabolite associations by manual literature curation
Measurement: association by literature curation

Genes (42):
ABHD4, ATP10A, ATP10B, ATP10D, ATP11A, ATP11B, ATP11C, ATP8A1, ATP8A2, ATP8B1, ATP8B2, ATP8B3, ATP8B4, ATP9A, CEPT1, NAPEPLD, PEBP1, PEBP4, PEMT, PISD, PLA2G10, PLA2G12B, PLA2G1B, PLA2G2D, PLA2G2E,
PLA2G2F, PLA2G3, PLA2G4A, PLA2G4B, PLA2G5, PLA2G6, PLD1, PLD2, PLD3, PLD4, PLSCR1, PLSCR2, PLSCR3, PLSCR4, PLSCR5, PLTP, SELENOI
